Organism: Homo sapiens
Source: Harmonizome dataset HPO Gene-Disease Associations
Set type: phenotype
Association: gene-phenotype associations by mapping disease genes to disease phenotypes
Measurement: association by data aggregation

Genes (56):
MMAB, ABCA12, ZFP57, AK2, TGM1, NLRP3, NR3C2, CYP24A1, SCNN1A, ITGB4, LAMB3, SCNN1G, CA12, MCEE, PIK3R1, NR0B1, MYO5B, CFTR, KCNJ1, TCF3, LIPN, ALOX12B, LCT, PLEC, PKHD1,
CTNS, OCRL, CYP4F22, IGLL1, AQP2, CYP11B2, MMUT, BLNK, ACSF3, LAMA3, SLC5A1, SPINK5, AVPR2, PCCA, ACAT1, CD79B, LRRC8A, SCNN1B, NEUROG3, SLC26A3, CD79A, PCCB, LAMC2, MMAA, CLCNKB,
NIPAL4, IVD, VPS33B, SLC12A1, ATP6V0A4, IGHM

Set: dehydration
Link: http://compbio.charite.de/hpoweb/showterm?id=HP:0001944
